GO term: negative regulation of epithelial cell proliferation
Species: Drosophila melanogaster
Database: Gene Ontology annotations
Description: Any process that stops, prevents or reduces the rate or extent of epithelial cell proliferation.
Identifier: GO:0050680
Synonyms: down regulation of epithelial cell proliferation; down-regulation of epithelial cell proliferation; downregulation of epithelial cell proliferation
Parent terms: is a negative regulation of cell population proliferation; is a regulation of epithelial cell proliferation
Regulates: negatively regulates epithelial cell proliferation
Aspect: biological process
Evidence codes: IMP mutant phenotype

Genes annotated directly (2):
- scrib (scribble): involved in, IMP PMID:15611336
- Vps25 (Vacuolar protein sorting 25): involved in, IMP PMID:16256743; IMP PMID:16256745
